serine-tRNA ligase activity
Saccharomyces cerevisiae S288C, Gene Ontology annotations

Catalysis of the reaction: ATP + L-serine + tRNA(Ser) = AMP + diphosphate + L-seryl-tRNA(Ser). Also catalyzes the formation of L-seryl-tRNA(Sec) from tRNA(Sec), the special tRNA for selenocysteine.

Identifier: GO:0004828
Synonyms: seryl-tRNA synthetase activity
Parent terms: is a aminoacyl-tRNA ligase activity
Aspect: molecular function
Evidence codes: IBA biological aspect of ancestor; IDA direct assay; IEA electronic annotation; IGI genetic interaction; ISS sequence or structural similarity

Genes annotated directly (2):
- DIA4 (putative serine--tRNA ligase DIA4): enables, IGI with UniProtKB:O82110 PMID:11747308; IEA; ISS; IBA
- SES1 (serine--tRNA ligase SES1): enables, IDA PMID:3031581; IEA; IBA
